abnormality of the cerebrum
Homo sapiens, Harmonizome dataset HPO Gene-Disease Associations

An abnormality of the telencephalon, which is also known as the cerebrum. (Human Phenotype Ontology, HP_0002060)

Link: http://compbio.charite.de/hpoweb/showterm?id=HP:0002060
Set type: phenotype
Association: gene-phenotype associations by mapping disease genes to disease phenotypes
Measurement: association by data aggregation

Genes (871):
WDR81, PTF1A, CTCF, WNT3, SEMA5A, NPC2, ACO2, IGF1R, CCBE1, BCS1L, TUFM, ALDH7A1, ELOVL4, HIRA, DPYS, NDUFAF5, SLC29A3, MT-CO3, MT-CO2, AHDC1, VTI1A, CNTN4, CLN8, C9orf72, SNAP29,
TFAP2A, RPGRIP1L, TRPS1, BAZ1B, OTX2, IBA57, CEP152, MIPOL1, TUBG1, CTNND2, TYR, TCTN3, CC2D2A, PORCN, NBN, BUB1, IGF1, ADAT3, SIX6, TBC1D7, C2CD3, TBX1, CA2, CLN6, KCNT1,
SUMF1, WRAP53, SLC12A6, SNRPN, TBX6, POMK, TMEM231, NIPBL, CLPP, TMEM70, LMNB1, CRBN, HEPACAM, CTNNB1, PEX16, CHMP1A, MT-ND6, HRAS, SMARCE1, TRAPPC11, MVK, ANKRD11, PEX26, BCOR, AP3B1,
FRAS1, WWOX, BRCA2, CDK5RAP2, GJB1, AAAS, TERC, NDUFV1, SATB2, EIF2B2, BMPER, RPS19, CIB2, PUS1, ADGRG1, CPLANE1, NDUFB9, CHKB, PRDM16, ALDH3A2, HMGB3, NFIX, CRH, BUB1B, ASPNAT,
NDP, TMCO1, FLII, GABRD, MT-TW, NF1, PSEN1, MAPK1, PCNA, PLP1, CDKL5, TK2, GNPAT, TUBA8, GPX4, ZFYVE26, MSH6, GP1BB, ATRIP, KIT, FARS2, EIF2B3, SLC46A1, VLDLR, USB1,
RNU4ATAC, KRIT1, POMGNT1, SNAI2, SLC2A1, FSHR, PIGT, ROGDI, ARHGAP31, EIF4G1, SLC26A2, SCN1A, FAT4, NOTCH3, MT-CO1, PDGFRB, AIFM1, ERCC4, NEXMIF, TBC1D20, MT-ND1, STIL, EIF2AK3, TUBB4A, RNASEH2C,
TERT, RNASEH2B, ARNT2, NSUN2, HYLS1, GCM2, FADD, VPS13B, NOP10, EIF2B4, FGFR1, B3GNT1, SEPSECS, CSF1R, DOCK7, MMACHC, ADAR, RNASEH2A, FGFR3, PSAT1, VANGL1, MTFMT, ACTG2, ZNF335, ATP10A,
SUCLG1, RAB3GAP2, DGUOK, ALS2, SCO2, RAPSN, TBCE, MCM4, RXYLT1, TUBB2A, PROP1, DOLK, HES7, LRP2, RPIA, FUCA1, IER3IP1, PPT1, SNX3, RAD21, GMPPA, WDR62, TREM2, GNAS, DYNC2I2,
NDUFB3, COL11A1, KDM6A, TIMM8A, RTTN, BCAP31, CPS1, MT-TQ, NT5C2, PTCH2, MT-TF, FH, GJA1, TSEN54, AP4M1, FANCL, QDPR, TARS2, DNMT1, FANCA, LIMK1, CEP41, STT3B, EMX2, ATP6V0A2,
LAMA2, C12orf57, CISD2, KIF11, LHX3, SLC35C1, CHRNG, PAK3, AGT, DDR2, ARFGEF2, STXBP1, HIBCH, TPP1, PIK3CA, MPC1, AP4E1, MLC1, MT-TS2, EP300, UPB1, GLYCTK, PROKR2, CLCN2, RAI1,
TCF4, MESP2, UCHL1, NAGA, TSEN34, ORC4, UBE2A, ABAT, PLA2G6, WT1, MLYCD, CCND2, NHEJ1, AMPD2, PDZD7, PALB2, ACE, PSMB8, SMARCA4, EZH2, HBA1, PDE8B, UBE3A, GPC4, BLM,
ETFA, PEX12, G6PC3, FAM111A, GNAO1, RFC2, CEP290, SDHAF1, COL18A1, KCNJ2, NOTCH1, CLN3, FOXG1, IFIH1, ACY1, ACTG1, PCK1, PIGL, RPGRIP1, SIL1, ACAD9, DCHS1, DOCK6, BMP15, COQ9,
ELN, FUZ, PDYN, FTL, USH2A, COX15, MEF2C, ANK1, TBX4, DPM2, NDUFA1, DPYD, BRIP1, OCRL, MAP2K1, OCA2, PAH, OCLN, TCTN2, KMT2D, LRRK2, DYNC1H1, NPHP1, CTNS, LINS1,
NDUFS3, BDNF, HCFC1, ARL13B, CSPP1, SOX2, FIG4, BCKDHB, UPF3B, MARS2, KNL1, DHFR, ZNF592, RBM28, PEX1, GLB1, MBD5, EPHX1, HSD17B4, SLC25A19, HDAC8, TCTN1, PEX13, L2HGDH, ALG1,
CASR, RAB23, GPSM2, EMG1, PMM2, NSDHL, PQBP1, SUFU, SLC20A2, TUBB3, MUC1, CYP2U1, MYO7A, BTD, NDUFS2, DHCR7, ALX3, PGAP2, ARVCF, NSD2, BUB3, HSPD1, COL4A1, KIFBP, RAD51C,
RBPJ, ASL, PDCD10, FREM2, MGAT2, SLC25A15, FBN1, GRIP1, PHF6, BSCL2, AGA, MYCN, FOXP2, ARSL, SERPINI1, FANCD2, TREX1, MYO5A, CEP135, FLVCR2, NDUFAF2, RIPK4, BRAF, KCTD7, CHN1,
FKTN, LHX1, TBX2, LIAS, SHANK3, PIK3R2, SLC25A22, INSR, MBTPS2, TUBGCP6, TMEM237, ARSA, TECPR2, CHMP2B, SYNGAP1, DARS1, CTC1, SZT2, CLP1, MED12, OTC, IKBKG, ATP7A, RUNX2, B9D1,
LYRM7, TUBB, MCOLN1, HARS2, TWNK, NAA10, PAX6, WDR35, ADK, HESX1, NIN, EYA1, ADSL, PNPO, DPM1, RPS6KA3, MED17, VPS33B, TUBB2B, SLC35A2, USH1G, PCCA, HSPG2, SALL1, RBM8A,
HTT, HIC1, UBR1, TMEM165, FANCG, FANCB, EXOSC3, DOK7, AP4B1, MIR17HG, ACADS, COG4, GBE1, MOGS, ASPM, ALX4, ATL1, DACT1, RBM10, GDF1, ST3GAL5, FBXL4, DHCR24, VRK1, HTRA1,
AGGF1, ARID1B, WDR45, ACADM, GBA2, NTNG1, ERCC3, SPTAN1, MRPS22, VIPAS39, MSH2, WDPCP, ERCC1, DYRK1A, RNF168, DLL3, TINF2, VPS13A, C19orf12, L1CAM, TMEM216, GJC2, SMC1A, UBE3B, PUF60,
POMT2, GNAQ, ZBTB18, CD96, KANSL1, TSC1, BCKDHA, LARGE1, CEP63, B4GALNT1, KCNQ2, SHH, PCNT, GTF2H5, CHL1, WHRN, RMND1, DDX59, TRMT10A, PEX3, RELN, ZBTB20, PGAP3, NEK1, MMADHC,
ACTB, MGP, TBC1D24, PAFAH1B1, ZDHHC9, ABCD1, MEIS2, APP, NDUFS4, ACADSB, CLIP2, IGBP1, FA2H, SNIP1, PEX2, ALG13, NDE1, ATP8A2, QARS, SLC25A13, DMPK, SLC52A2, AIRE, SEMA3E, ERCC2,
ASNS, MYH3, AP4S1, CTDP1, GALC, HDAC4, CPAP, SRD5A3, TBP, AP1S2, SLX4, POLR3A, PHC1, FAM20C, FREM1, GLI3, POMT1, SMAD4, MECP2, SLC2A3, LETM1, HBA2, ECM1, OPHN1, ETFB,
MT-TH, CRKL, IFT80, KAT6B, EFTUD2, SLC35A3, B3GLCT, NR5A1, RBBP8, GJB3, EFEMP2, COG1, BMP4, CDON, SDHA, SIM1, PTEN, SLC39A4, GTF2IRD1, GPC3, MOCS2, POC1A, PMS2, LARS2, MT-ND4,
NALCN, VAX1, AARS2, CYB5R3, FTO, MLH1, TRAPPC9, GJB4, RAB18, POMGNT2, GLI2, AMT, RECQL4, ORC6, PSAP, MAPT, OFD1, DDX11, GLDC, REN, EHMT1, KDM5C, TAF2, DCX, MOCS1,
CHD7, GATA4, MCPH1, KIF5C, SRPX2, ERCC8, UFD1, SUCLA2, USH1C, PRKN, CYP27A1, CDC6, DYNC2I1, MMUT, HYCC1, LTC4S, TAT, ZBTB16, DDHD2, SLC52A3, SOX11, PPP2R2B, SF3B4, TTC19, PEX14,
LARP7, ERCC6, MTRR, ESCO2, MASP1, EIF2B5, WFS1, PDHX, PEX5, SNCA, SPR, SETBP1, DYNC2H1, GFM1, AHI1, NSD1, LRP5, SPG11, VARS2, SAMHD1, SLC25A1, SKI, FANCC, RANBP2, RAB40AL,
LAMB1, PDGFB, FOXRED1, PCDH15, LAMA1, DNM1L, MT-TS1, SLC16A2, MFSD8, ADGRV1, EARS2, PEX10, ETFDH, CTSF, PHGDH, MTR, PDHA1, PTH, VCP, EFNB1, POR, SLC6A8, ASS1, PIEZO2, COL4A2,
EPG5, CYFIP1, ETHE1, GTF2I, DYM, CPT2, PNKP, EIF2B1, TBX15, FANCI, NPC1, COX7B, CHRNA7, ZEB2, GMPPB, FKRP, DLD, CDT1, LIG4, RAB3GAP1, NDUFAF4, STAMBP, PTDSS1, CHUK, KANK1,
AIMP1, ARID1A, RNASET2, ABCD4, NELFA, STT3A, B3GALNT2, CHRND, RB1, COMT, SLC33A1, SPG7, CTSC, COG6, JAM3, SC5D, SIX3, PRNP, ASXL1, ARX, ERLIN2, AGTR1, ALG3, ABCC6, PEX7,
GRN, HNF1B, INPP5E, POU1F1, PCCB, VPS53, TMEM138, NDUFAF1, EXT1, ELAC2, MTHFR, KIF7, THOC6, HCCS, TYROBP, LEMD3, RNF216, FANCE, HHAT, CTSD, CILK1, VANGL2, KIF2A, DNA2, TBL2,
GLUL, GATA6, PC, NDUFS6, SMC3, DKC1, PTS, AKT3, PEX19, GAD1, ERCC6L2, XPA, MAP2K2, MGME1, PIGA, AMER1, FMR1, MT-TL1, CEP57, CREBBP, PANK2, MTRFR, TUBA1A, KRAS, DPP6,
CHCHD10, MT-ND5, PTCH1, NDUFS1, ATRX, LFNG, DBT, APOE, YWHAE, ZC4H2, SLC17A5, B9D2, CRPPA, DPAGT1, IFT140, RARS2, YARS2, PGAP1, NDUFA11, PRRX1, POLG, SLC9A6, SMARCB1, ATPAF2, TMEM67,
AUH, FANCM, MKS1, BCR, ATR, MID1, PEX6, PEX11B, NDUFAF3, ZSWIM6, NHP2, FGFR2, COL2A1, NDUFV2, CHRNA1, ZIC2, SOX3, D2HGDH, DIS3L2, TYMP, PAX3, PIGO, MRPS16, ZNF423, HOXD13,
NUBPL, KCNAB2, CDH23, EOGT, SMARCA2, TTI2, MPLKIP, ERCC5, GBA1, TSC2, DLAT, PYCR1, LHX4, RAD50, FANCF, CASK, RTEL1, GCSH, ORC1, PSMC3IP, SP110
